Organism: Dictyostelium discoideum
Source: Gene Ontology annotations
Aspect: biological process
Evidence codes: IBA biological aspect of ancestor

Genes annotated directly (2):
- DDB_G0271832 (hypothetical protein): involved in, IBA
- exosc10 (3'-5' exonuclease): involved in, IBA

GO term: nuclear polyadenylation-dependent snRNA catabolic process
The chemical reactions and pathways occurring in the nucleus and resulting in the breakdown of a small nuclear RNA (snRNA) molecule, initiated by the enzymatic addition of a sequence of adenylyl residues (polyadenylation) at the 3' end the target snRNA.
Identifier: GO:0071037
Parent terms: is a snRNA catabolic process; is a nuclear RNA surveillance
